GO term: cellular response to purine-containing compound
Species: Homo sapiens
Database: Gene Ontology annotations
Description: Any process that results in a change in state or activity of a cell (in terms of movement, secretion, enzyme production, gene expression, etc.) as a result of a purine-containing compound stimulus.
Identifier: GO:0071415
Parent terms: is a response to purine-containing compound
Child terms with annotated genes: cellular response to caffeine (8)
Aspect: biological process
Evidence codes: IDA direct assay; IMP mutant phenotype

Genes annotated directly (2):
- P2RY6 (pyrimidinergic receptor P2Y6): involved in, IDA PMID:8670200
- P2RY1 (purinergic receptor P2Y1): involved in, IMP PMID:9442040

Further genes annotated to more specific terms (8):
GSTM2 CACNA1S SLC8A1 RYR2 TRPA1 RYR1 RYR3 CASQ2
